Focal T2 hyperintense thalamic lesion
Homo sapiens, Human Phenotype Ontology gene annotations

A lighter than expected T2 signal on magnetic resonance imaging (MRI) of the thalamus. This term refers to a localized hyperintensity affecting a particular region of the thalamus.

Identifier: HP:0012692
Parent terms: is a Abnormal thalamic MRI signal intensity

Genes with this phenotype in their diseases (5):
- COX10 (cytochrome c oxidase assembly factor heme A:farnesyltransferase COX10): mitochondrial complex IV deficiency, nuclear type 3 (OMIM:619046, 1/1)
- DNM1L (dynamin 1L): encephalopathy, lethal, due to defective mitochondrial peroxisomal fission 1 (OMIM:614388, 1/1)
- POLG (DNA polymerase gamma, catalytic subunit): Spinocerebellar ataxia with epilepsy (ORPHA:254881, frequent)
- PTCD3 (pentatricopeptide repeat domain 3): combined oxidative phosphorylation deficiency 51 (OMIM:619057, 1/1)
- SCP2 (sterol carrier protein 2): sterol carrier protein 2 deficiency (OMIM:613724, 1/1)
